# positive regulation of glycogen biosynthetic process

Organism: Bos taurus
Source: Gene Ontology annotations
Aspect: biological process
Evidence codes: IEA electronic annotation; ISS sequence or structural similarity

Any process that activates or increases the frequency, rate or extent of the chemical reactions and pathways resulting in the formation of glycogen.

Genes annotated directly (2):
- IGF1 (insulin like growth factor 1): involved in, IEA; ISS
- PTH (parathyroid hormone): involved in, ISS; IEA

Genes annotated directly: involved in, IEA (7):
AKT1, DYRK2, GCK, IRS1, IRS2, PPP1CA, PPP1R3B

Identifier: GO:0045725
Synonyms: positive regulation of glycogen anabolism; positive regulation of glycogen biosynthesis; positive regulation of glycogen formation; positive regulation of glycogen synthesis; up regulation of glycogen biosynthetic process; up-regulation of glycogen biosynthetic process
Parent terms: is a regulation of glycogen biosynthetic process; is a positive regulation of macromolecule biosynthetic process; is a positive regulation of glycogen metabolic process
Regulates: positively regulates glycogen biosynthetic process
